PMC8335898-12864 2021 7904 MOESM11 ESM.xlsx-dn Fts3 Input Vs Fs3 Input-Unnamed 13
Homo sapiens, Enrichr library Rummagene signatures

Study: PMC8335898
Set type: gene sets mined from supplementary tables of open-access papers
Resource: https://rummagene.com/

Labelled down (598):
FABP5P3 SLC44A2 THY1 KCNIP1 CAB39L CFD NREP CD209 RBM38 ENTPD1 MAGI1 KDM6A IRF1 CLIP3 PRRT2 USP28 ZBTB18 ABHD17B GATB RTN4R GATM TEAD4 KIFBP VCAN HACD4
LEAP2 LRRIQ3 SARAF ADGRF4 PHYKPL BAK1 TBX21 CASR FOXO4 SRSF6 SYCE3 ZNF112 ICAM1 ACSL1 TNFSF12 BRCC3 RPSA2 SHTN1 OPRM1 RXFP2 RIC1 ENPP2 GTF3A ATXN1 FABP2
NR5A1 MB21D2 KIF15 FOXO1 NOD1 WLS RAG1 ZFP36L2 P4HA1 NPSR1 UBE2I TREM1 MTSS1 ZBP1 KAT7 BATF3 NWD2 IL4 IL7R IL17A DHRS4 SCAF8 JADE2 SUSD6 IFNL1
TSHB CFAP57 GPANK1 TNFRSF1B TWIST1 FFAR2 SLC1A5 MTOR MMP25 TSTD1 TNK2 STING1 CNPY3 SPRR1B CEP83 GP9 MT2A PTPN1 UNC45B TRIM49D1 MTERF2 POU2F1 SLC5A5 MPC2 SLC25A14
CD70 APLP2 ANGPTL4 ADSS2 KLK15 CARTPT TPT1 ADGRF3 MYCL EMC3 CYP21A2 NAA38 LIPG RAE1 ABCC8 MMP13 IK SMARCA5 PPP4R3A STEAP1B SLC25A27 ATP2A1 BDKRB1 RAG2 JCHAIN
ECE1 TNFSF11 KLF7 NELFE LTA KLHL41 ZNF414 MAP3K19 IL17F LPAR2 PPP1R14A CFAP36 CCAR2 ZRANB2 TRIM64 SLC17A2 SLC45A2 SLC1A1 TRA2B HMOX1 IFNL2 ANXA1 DHX16 SPAST BMAL1
P3H4 ST3GAL1 ADGRA1 DDR1 SSTR5 SLC38A2 MFSD6 SOCS6 KCNA2 CXCL14 CENPU TLDC2 TIMP3 MEST ESRRA METTL16 ADGRG1 LYVE1 CAPN15 KCNN4 MSS51 TRIM77 NLRC3 MLC1 VARS1
ACVR2A KCNB1 ITGA2 LGALS3 SUN5 BECN1 TENM2 TRIM51G ACYP1 ADGRG5 MRPL58 MTHFS XCL2 SLC2A2 FOXO3 TENM4 BMP15 RAD51B FAM110D SLC11A1 TSSK1B CYP21A1P CFAP45 TOR1A CERS4
STK11 ART4 PBRM1 CENPI SNRPA AKR1E2 AP5M1 ABCG2 RAB29 TRIM49B TRMT10A SULT4A1 SAT2 DHX58 TRHDE COPG1 RAB1C OGT TLN1 BAMBI PIK3CG ESR1 ADGRG2 GAD2 RETN
ECI1 LINS1 TSSK1A HGH1 TFIP11 BPIFB2 AGMO PMEPA1 LIMA1 IL7 HSPD1 POLR2I RPS4X CXCL9 LPAR3 STK26 MYOT AKAP10 WDR45B CCL5 BLTP3A GNRH1 PCSK1 ERICH6 TRIM43
SLC29A1 TPT1P8 IDO1 CYCS DNAJC5B C4B_2 TNFSF13B PIDD1 MMP14 PAPPA FCER2 KNG1 LY86 RAP2A SMAP2 TRIM64C NOS1 CFAP97 SORBS3 WAPL BRD2 GALNT15 HCAR1 GJA1 SPCS1
SLC2A4 FOLH1B FOLH1 IFIH1 GPI GALNT18 ODAM KAT2A SLF1 ADGRA3 ADCY8 TP53 CXCL6 LMAN2 RTL1 MMP2 PSMB9 DECR1 ADGRE1 GCSAM TNFSF12-TNFSF13 SLITRK4 ACTA1 SLC5A2 VIPAS39
SAXO2 AIMP1 ANGPT1 RLN3 SERPINE2 GCN1 GANAB MOCS3 C5AR1 SRGAP2 ITPRID2 CENPC AMBP NABP1 ADAM2 ADSS1 PRMT9 TKFC TRIM49 GFPT1 PXYLP1 CEP41 ABRA GP1BB ADGRL1
ITGB1 SDC1 ADGRF1 ELP6 GDF11 KDM7A SGMS1 SLC22A7 DCSTAMP P3H1 XCL1 CERS3 MEOX2 ADGRG3 CFAP52 MDH2 CCL2 C4B CEP295 PLIN5 PLIN1 LAMP1 PPP1R12A CRACR2B LMNTD1
SLC22A8 MAT2A FUOM FAIM TRIM49D2 PLCZ1 CEP162 TRPM2 NKAIN3 ATF6B MT1X FATE1 CALCR SLC23A1 NAF1 MGAT4C MKI67 BCAT2 SAT1 XDH PCED1A NTNG2 OXCT1 P3H2 CCN2
PLEKHD1 KMT2E BLOC1S6 PAXBP1 DBP GAPDH VDR RGCC ADGRG7 PCK2 HACD3 C4A SLA LRRC75A TRMT10B NAMPT SMAD3 NABP2 ITGB3 CD274 CEND1 KRT2 NR1I2 TRIM43B TAF1A
ITGB2 WT1 SRPRB FABP7 S100G EMC4 EGR2 KCNE5 TNFRSF8 NELFB SERPINE1 PDLIM5 RAC1 JADE3 ZNF322 DRC11L COLGALT1 ALOX5AP LRR1 HOGA1 IFI30 PAG1 GALNT16 P3H3 STEAP1
ZBED6 SNU13 MED7 LGALS4 ACKR3 SLC17A4 CCL28 IL5 MSMO1 SLC9A5 CNP TBCB TRIM64B ZSCAN26 KAT6B MAPK3 NME8 SERPINH1 KCNN3 HS3ST6 OPALIN MCU ATG4D APTX EDNRB
PRPH TRIM55 PTBP3 MAPK9 ANAPC10 PTBP1 MPG NPVF IFNL3 ERP44 DNAJB1 ADGRL4 MAVS KLK1 BEST1 HNRNPLL ITIH4 KIZ DUS2 SLC9A1 TRIM50 CYP7A1 PSORS1C2 TIMP4 CERS2
MT-CYB TMPRSS15 MAPK1 CACNB1 KLF9 RTCA RPSA NCOA3 ACLY SPI1 CD101 MTERF4 ATP2B4 TLR6 CEP126 SMARCA4 ICAM2 PSEN2 SEC62 ECI2 TTF1 TLR7 PPP4R3B SLC35G2 TAPBP
RPN2 GLIS2 BPIFC YIPF5 CFAP58 EWSR1 IL31 ADGRL2 OPRL1 CHUK TET1 FSHB CYSLTR2 SCAF11 OTULIN SLC9B2 CREB1 BPIFB3 ADGRA2 KLRC4-KLRK1 PLIN3 FABP5 CFTR WEE2 SLC9A3
ASIC5 ABHD16A HBEGF TIMP1 TMEM233 PSMC5 DYNLL1 KCNJ2 DXO HLA-DMA C1QC OASL DDOST DCPS UQCR10 SON HILPDA VIPR2 TRAFD1 TRIM51 MED27 DGAT1 CXCL5 ERCC6 SLC35G1
CRISP1 CENPM NELFA FBXO32 IRF8 RUNX3 PDE5A PROP1 ASIC1 ADGRG6 CPQ TBC1D24 KLRK1 RXRB RHOT2 SLC9A4 B3GLCT IYD MYCLP1 ATOH1 NOCT ACTB PTGR1 NDC1 TRIM49C
PTBP2 DHRS4L2 PTGIS DLD ARHGEF2 UNC5B HYKK RAB1B FASTKD4 PRRC2C SLC25A24 ADIG VEGFA DHRS4L1 MTERF1 DDC ABAT ASPA NGF MTFR2 TEK TGFBR1 NUDT14
